# Sub-lamina densa cleavage

Organism: Homo sapiens
Source: Human Phenotype Ontology gene annotations

A type of blistering in which the cleavage plane of blisters is located below the lamina densa.

Genes with this phenotype in their diseases (1):
- COL7A1 (collagen type VII alpha 1 chain): epidermolysis bullosa with congenital localized absence of skin and deformity of nails (OMIM:132000); recessive dystrophic epidermolysis bullosa (OMIM:226600, 2/2); generalized dominant dystrophic epidermolysis bullosa (OMIM:131750, 2/2)

Identifier: HP:0033803
Synonyms: Blistering with sub-lamina densa plane of cleavage
Parent terms: is a Subepidermal blistering
